Organism: Rattus norvegicus
Source: Gene Ontology annotations
Aspect: biological process
Evidence codes: ISO sequence orthology

Genes annotated directly (1):
- Nr3c1 (nuclear receptor subfamily 3, group C, member 1): acts upstream of or within, ISO

Further genes annotated to more specific terms (11):
Atp1a1, Bmp2, Bmp5, Dgkq, Dkk3, H6pd, Mc2r, Nr5a2, Pomc, Rest, Wnt4

GO term: regulation of glucocorticoid biosynthetic process
Any process that modulates the frequency, rate or extent of the chemical reactions and pathways resulting in the formation of glucocorticoids.
Identifier: GO:0031946
Parent terms: is a regulation of glucocorticoid metabolic process; is a regulation of steroid hormone biosynthetic process
Regulates: regulates glucocorticoid biosynthetic process
Child terms with annotated genes: negative regulation of glucocorticoid biosynthetic process (5); positive regulation of glucocorticoid biosynthetic process (4); regulation of cortisol biosynthetic process (7)
